# Fanconi-like syndrome

Organism: Danio rerio
Source: Alliance of Genome Resources disease annotations
Evidence codes: IEA electronic annotation

A syndrome characterized by pancytopenia, immune deficiency and cutaneous malignancies.

Associated genes (2):
- slx1b (structure-specific endonuclease subunit SLX1B): implicated via orthology, IEA based on Slx1b (Mmu)
- slx4 (SLX4 structure-specific endonuclease subunit homolog (S. cerevisiae)): implicated via orthology, IEA based on Slx4 (Mmu)

Identifier: DOID:0090066
Parent terms: is a pancytopenia; is a primary immunodeficiency disease; is a Delayed Hypersensitivity; is a Skin Neoplasms
